LUBAC complex
Canis lupus familiaris, Gene Ontology annotations

A ubiquitin ligase complex that catalyzes linear head-to-tail polyubiquitin conjugation on its targets. In human the complex consists of RBCK1, RNF31 and SHARPIN, and has an MW of approximately 600 kDa, suggesting a heteromultimeric assembly of its subunits. LUBAC stands for Linear Ubiquitin Chain Assembly Complex.

Identifier: GO:0071797
Parent terms: is a ubiquitin ligase complex
Aspect: cellular component
Evidence codes: IBA biological aspect of ancestor; IEA electronic annotation

Genes annotated directly (3):
- RBCK1 (RANBP2-type and C3HC4-type zinc finger containing 1): part of, IEA
- RNF31 (ring finger protein 31): part of, IEA
- SHARPIN (SHANK associated RH domain interactor): part of, IBA; IEA
